Organism: Mus musculus
Source: Mouse Genome Informatics, Mammalian Phenotype annotations of single-gene genotypes

Genes whose perturbation gives this phenotype (6):
- Hoxa5 (homeobox A5): Hoxa5<tm1Rob>/Hoxa5<tm1Rob> PMID:9441679
- Nkx2-1 (NK2 homeobox 1): Nkx2-1<tm1Shk>/Nkx2-1<tm1Shk> PMID:10208743
- Wnt5a (WNT family member 5A): Wnt5a<tm1Amc>/Wnt5a<tm1Amc> PMID:12142021
- Fstl1 (follistatin-like 1): Fstl1<tm1.1Ning>/Fstl1<tm1.1Ning> PMID:21482757
- Notum (notum palmitoleoyl-protein carboxylesterase): Notum<em150Sinn>/Notum<em150Sinn> PMID:29428562
- Aldh1a2 (aldehyde dehydrogenase family 1, subfamily A2): Aldh1a2<tm1Dll>/Aldh1a2<tm1Dll> PMID:12563036

Further genes annotated to more specific terms (3):
Trps1 Bmper Shh

Phenotype: decreased tracheal cartilage ring number
less than the expected number of the incomplete C- or U-shaped rings of hyaline cartilage that support the trachea and prevent it from collapsing
Identifier: MP:0004551
Synonyms: reduced tracheal cartilage ring number; reduced tracheal ring number
Parent terms: is a abnormal tracheal cartilage morphology
Child terms with annotated genes: absent tracheal cartilage rings (3)
